# Cervical intraepithelial neoplasia grade 2

Organism: Homo sapiens
Source: DisGeNET, all sources
Class: Neoplastic Process

Score 0.1 to 0.3 (2):
- CDKN2A (cyclin dependent kinase inhibitor 2A)
- PDXP (pyridoxal phosphatase)

Score below 0.1, mostly text-mined (75):
- STS (steroid sulfatase)
- PYCARD (PYD and CARD domain containing)
- H3P10 (H3 histone pseudogene 10)
- BCL2 (BCL2 apoptosis regulator)
- IFNG (interferon gamma)
- MAL (mal, T cell differentiation protein (MAL blood group))
- MTHFR (methylenetetrahydrofolate reductase)
- MYC (MYC proto-oncogene, bHLH transcription factor)
- SOX2 (SRY-box transcription factor 2)
- TP53 (tumor protein p53)
- SEMA6A (semaphorin 6A)
- ACP3 (acid phosphatase 3)
- ALDH1A1 (aldehyde dehydrogenase 1 family member A1)
- CCND1 (cyclin D1)
- CISH (cytokine inducible SH2 containing protein)
- DDX5 (DEAD-box helicase 5)
- DNMT1 (DNA methyltransferase 1)
- EGFR (epidermal growth factor receptor)
- GATA3 (GATA binding protein 3)
- HLA-A (major histocompatibility complex, class I, A)
- HLA-DQA1 (major histocompatibility complex, class II, DQ alpha 1)
- HRAS (HRas proto-oncogene, GTPase)
- HSPB1 (heat shock protein family B (small) member 1)
- HSPB2 (heat shock protein family B (small) member 2)
- IFNA1 (interferon alpha 1)
- IFNA13 (interferon alpha 13)
- IL10 (interleukin 10)
- MGMT (O-6-methylguanine-DNA methyltransferase)
- MKI67 (marker of proliferation Ki-67)
- MSI1 (musashi RNA binding protein 1)
- MTR (5-methyltetrahydrofolate-homocysteine methyltransferase)
- YBX1 (Y-box binding protein 1)
- REG3A (regenerating family member 3 alpha)
- PAX1 (paired box 1)
- PIK3CA (phosphatidylinositol-4,5-bisphosphate 3-kinase catalytic subunit alpha)
- POU4F1 (POU class 4 homeobox 1)
- POU5F1 (POU class 5 homeobox 1)
- CCL2 (C-C motif chemokine ligand 2)
- SLC2A1 (solute carrier family 2 member 1)
- SULT1A1 (sulfotransferase family 1A member 1)
- TLR2 (toll like receptor 2)
- TWIST1 (twist family bHLH transcription factor 1)
- VIM (vimentin)
- ZNF217 (zinc finger protein 217)
- ST8SIA4 (ST8 alpha-N-acetyl-neuraminide alpha-2,8-sialyltransferase 4)
- ASAP2 (ArfGAP with SH3 domain, ankyrin repeat and PH domain 2)
- CCNA1 (cyclin A1)
- HSPB3 (heat shock protein family B (small) member 3)
- CNOT8 (CCR4-NOT transcription complex subunit 8)
- MRPS30 (mitochondrial ribosomal protein S30)
- PAPOLA (poly(A) polymerase alpha)
- AKAP13 (A-kinase anchoring protein 13)
- PDAP1 (PDGFA associated protein 1)
- TUSC2 (tumor suppressor 2, mitochondrial calcium regulator)
- EPB41L3 (erythrocyte membrane protein band 4.1 like 3)
- SEC14L2 (SEC14 like lipid binding 2)
- CADM1 (cell adhesion molecule 1)
- GNL3 (G protein nucleolar 3)
- NOP53 (NOP53 ribosome biogenesis factor)
- ASAP1 (ArfGAP with SH3 domain, ankyrin repeat and PH domain 1)
- TLR7 (toll like receptor 7)
- TLR8 (toll like receptor 8)
- CYCS (cytochrome c, somatic)
- MTPAP (mitochondrial poly(A) polymerase)
- IMP3 (IMP U3 small nucleolar ribonucleoprotein 3)
- MIB1 (MIB E3 ubiquitin protein ligase 1)
- CIP2A (cellular inhibitor of PP2A)
- POPDC2 (popeye domain cAMP effector 2)
- POPDC3 (popeye domain cAMP effector 3)
- MLST8 (MTOR associated protein MLST8)
- NANOG (Nanog homeobox)
- RUBCNL (rubicon like autophagy enhancer)
- PYDC2 (pyrin domain containing 2)
- MIR124-2 (microRNA 124-2)
- PYDC5 (pyrin domain containing 5)

UMLS: C0349459
